Organism: Mus musculus (genes given as human orthologs)
Source: Harmonizome dataset MPO Gene-Phenotype Associations
Set type: phenotype
Association: gene-phenotype associations from phenotyping studies of knockout mice
Measurement: association by various assays depending on phenotype

Genes (18):
ISLR2, TTL, TUBB2B, MAP3K12, FBXO45, EBF1, ARSA, MAN2C1, CELSR3, ARX, HSPA5, MYCBP2, ANK2, FZD3, CANX, CLCN2, CAV1, EIF2B5

Gene list: abnormal brain internal capsule morphology
any structural anomaly of the area of white matter in the brain that lies between the lenticular and caudate nuclei, and contains a group of myelinated ascending and descending axonal fiber tracts that connects the cerebral cortex to the brain stem and spinal cord (Mammalian Phenotype Ontology, MP_0008128)
Link: http://www.informatics.jax.org/searches/Phat.cgi?id=MP:0008128
